# RUNX2

Organism: Homo sapiens
Source: Harmonizome dataset Pathway Commons Protein-Protein Interactions
Set type: interacting protein
Association: protein-protein associations from low-throughput or high-throughput protein-protein interaction data
Measurement: association by data aggregation

runt-related transcription factor 2. This gene is a member of the RUNX family of transcription factors and encodes a nuclear protein with an Runt DNA-binding domain. This protein is essential for osteoblastic differentiation and skeletal morphogenesis and acts as a scaffold for nucleic acids and regulatory factors involved in skeletal gene expression. The protein can bind DNA both as a monomer or, with more affinity, as a subunit of a heterodimeric complex. Mutations in this gene have been associated with the bone development disorder cleidocranial dysplasia (CCD). Transcript variants that encode different protein isoforms result from the use of alternate promoters as well as alternate splicing. [provided by RefSeq, Jul 2008] (NCBI Entrez Gene Database, 860)

Genes (366):
ALYREF, FN1, SMAD3, ATP5F1C, NFIL3, PPA2, TUFM, BMPR1A, RPL26L1, STAT3, MAPK1, UBTF, BUB1, LGALS7B, H2AC4, DNAJB12, DDX24, ERP44, TNR, FHL2, ZBTB40, HSPB1, ABCB1, OBSCN, JUN,
KIF20B, CALCOCO2, RBM39, CTBP1, MAP3K5, HOXB5, KANK2, SHANK2, EP300, GABRR1, SUCLG2, NPTX2, RPS2, LOX, MIDEAS, MAX, SMURF1, GTF3C4, CSF1, BICRA, GFPT1, AHNAK, MSX2, SETX, CEP55,
PDLIM4, UBC, RAD50, ATP5PO, AGK, TUBB3, FERMT3, CLEC11A, SBNO2, TPP1, RRP1B, YAP1, MFHAS1, DDX51, MATN4, NRDC, FAF2, TPH1, CYP2U1, TRAK1, RRM1, SMAD5, RB1, ZNF106, ATM,
SMYD4, SDF4, PSMA3, PFDN2, CALD1, SLC25A10, KIF12, CROCC, MRTFA, AJAP1, PRKAR1B, MAST4, ZNF586, PLEKHH1, SNX19, PSMC1, DENND3, TENM2, AKT1, EP400, PREX2, KALRN, CFAP91, NCOR2, ETS1,
CSMD2, ERBIN, FOS, CBFB, ADNP, DDX47, BRWD1, PLOD2, SUV39H1, ZC3H18, MCTP2, NR0B2, HNRNPC, KIAA0319, SPATA31H1, ARFGAP1, GEMIN5, FAM117B, HDAC6, KAT2B, BRD10, TEX2, WIPF1, ZNF541, HOXA10,
PCBP2, ARID5B, MYO1D, CACNA1G, AP4B1, MAP3K4, TRAP1, USP36, ETV3, C4A, PALD1, RAB11FIP5, XRCC6, FZR1, CCNB1, EXOSC1, MYC, H1-1, USP10, TMEM131L, IL16, PDS5B, MTRF1, CPSF2, DNAH8,
MRGBP, SGO2, FOSL2, TDG, DVL2, PSMD2, TRPM1, QPCTL, SYNE1, LEF1, HDAC4, HDAC7, ABCA1, CTR9, LUZP1, SACS, TNFRSF18, SNRPF, POP4, PTBP1, MYO18A, KLF10, SNRPD2, ZBTB18, RIMS2,
ALPK3, FOXC2, MAP3K1, ZZEF1, NOMO2, CAVIN3, RBFA, TAF1A, MAGI1, CHAF1B, HIVEP3, ZC3H7B, ZNF740, RPS27L, MAP1A, HDAC3, RUNX1, PML, ARG1, NUP98, YAF2, PIN1, SMARCA5, NRF1, PPM1D,
CDK5RAP2, NAIP, AIFM2, CFL1, LIMS1, SEC11C, UBA1, CDV3, PRR11, ELFN1, DPM1, SMURF2, FZD10, DIRAS2, SMC6, EPC1, ATP6V1D, OPHN1, UBA52, LRP1B, INSM1, SMAD6, HK1, FRMD6, TAF2,
KARS1, DUSP15, DACT1, CNOT11, CNTN5, RALGAPA1, RBM14, LGALS1, SDHA, SQOR, FRMPD4, HADHB, UQCRFS1, H2BC14, HDAC1, HCFC2, NPC1L1, KAT6B, XRCC5, AGPAT1, PITX2, RPRD2, USP48, PRG4, MCM4,
RBM10, RAG1, TMPRSS11A, SMTN, ACACB, H2AZ1, FANCM, TXN, ITGAL, FLNA, PPIP5K2, ABRA, MAP3K7, LCN12, ST6GALNAC6, CYBA, TBL2, MAPK3, PPP2R3B, CNOT4, ETV6, SH3RF1, TRABD2A, TNPO1, TUBB6,
MED12L, RBFOX2, STUB1, PADI2, ACTC1, AHNAK2, POLR3A, CDK1, NPR1, SAMD9L, HSD17B4, H3-3A, SUCLG1, RFX7, EHHADH, ANLN, AR, SMAD2, NCOR1, TNS2, MIB1, ABCA9, XKRX, HDAC5, MUC3A,
POLG, ACACA, TUBA4A, PRRC2A, GSK3B, NAV3, KCNG3, CENPV, DYNLRB1, TRRAP, PKM, PRKCD, PHF6, MCF2L2, PGD, CDC26, BAHCC1, CCM2L, TLE1, SOX9, CEP170, ARID4B, PHF20, SERPINH1, MRPL14,
MAGEB10, DYNC1LI1, TP53, ZNF354B, MUC5AC, SMAD1, HIF1A, OTUD4, KMT2A, ZNF703, LBX2, DIP2B, ADAMTS20, IL1B, BPTF, XYLT1, DHX58, CEBPB, PDHA2, IGF2BP2, WDFY3, PLA2G4A, FASTKD1, SIPA1L3, CREBBP,
ZFHX3, RPS16, RPS21, IMMT, CKAP4, CDC42EP1, CLSTN1, HES1, AXIN1, WWP1, RPP30, DENND6B, SHE, HIRA, GPR158, MAP7D1

Link: http://www.ncbi.nlm.nih.gov/gene/860
